# PMC5749725 F2

Organism: Homo sapiens
Source: Enrichr library PFOCR Pathways 2023
Set type: genes read from a pathway figure of a published paper
Resource: https://pfocr.wikipathways.org/

Genes (13):
- CREBBP (CREB binding lysine acetyltransferase)
- CTNNA2 (catenin alpha 2)
- CTNNA3 (catenin alpha 3)
- FER (FER tyrosine kinase)
- IGF1R (insulin like growth factor 1 receptor)
- INSR (insulin receptor)
- LMO7 (LIM domain 7)
- MAPK1 (mitogen-activated protein kinase 1)
- MET (MET proto-oncogene, receptor tyrosine kinase)
- NLK (nemo like kinase)
- OTP (orthopedia homeobox)
- SMAD3 (SMAD family member 3)
- SMAD4 (SMAD family member 4)

Study: PMC5749725
